Gene list: premature aging
Species: Mus musculus (genes given as human orthologs)
Database: Harmonizome dataset MPO Gene-Phenotype Associations
Link: http://www.informatics.jax.org/searches/Phat.cgi?id=MP:0003786
Set type: phenotype
Association: gene-phenotype associations from phenotyping studies of knockout mice
Measurement: association by various assays depending on phenotype

Genes (47):
CD59, SPO11, TP63, FST, HELLS, LMNA, NXF2, TP53, SIRT6, AMHR2, EFEMP1, JMJD1C, PFDN5, ZMPSTE24, STAG1, ERCC2, TPP2, ERCC1, PER2, ATR, POLG, CDC14B, PER1, TIMM23, PTHLH,
NHLH2, ANP32B, CYP17A1, TAF4B, RASSF9, FOXO3, CISD2, KITLG, SFTPC, BUB1B, MAGEL2, TERC, SIRT7, FANCA, TOP3B, BMAL1, FSHR, KL, TBXT, ARHGAP1, PCSK6, SQSTM1
